# Autosomal systemic lupus erythematosus

Organism: Homo sapiens
Source: Orphanet rare diseases and associated genes

A rare, genetic, multisystemic, chronic autoimmune disease characterized by the presence of systemic lupus erythematosus symptoms in two or more members of a single family. Patients present a wide spectrum of clinical manifestations, including cutaneous (malar rash, photosensitivity), ocular (keratoconjunctivitis sicca, retinopathy), gastrointestinal (oral ulceration, abdominal pain), cardiac (atherosclerosis, chest pain), pulmonary (serositis, pleurisy), musculoskeletal (arthralgia, myalgia), renal (nephritis, hematuria), obstetrical (increased spontaneous abortions, neonatal lupus), constitutional (fatigue, loss of appetite) and neuropsychiatric (mood and cognitive disorders) involvement, among others.

Associated genes (5):
- C1R (complement C1r): disease-causing germline mutation(s) (loss of function), PMID:28544690
- C1QA (complement C1q A chain): major susceptibility factor, PMID:15032584
- DNASE1L3 (deoxyribonuclease 1L3): disease-causing germline mutation(s) (loss of function), PMID:22019780
- C4A (complement C4A (Chido/Rodgers blood group)): major susceptibility factor, PMID:15032584
- DNASE1 (deoxyribonuclease 1): disease-causing germline mutation(s), PMID:11479590

Identifier: ORPHA:300345
Parent terms: is a Type 1 interferonopathy; is a Systemic autoimmune disease; is a Type 1 interferonopathy of childhood; is a Rare disorder potentially indicated for liver transplant
